Disease: Pregnancy in Diabetics
Species: Homo sapiens
Database: DisGeNET, all sources
UMLS: C0032969
Class: Disease or Syndrome

Score 0.1 to 0.3 (3):
GAPDH, GC, VEGFA

Score below 0.1, mostly text-mined (50):
- ADM (adrenomedullin)
- GH2 (growth hormone 2)
- IGF2 (insulin like growth factor 2)
- PGM1 (phosphoglucomutase 1)
- REN (renin)
- SLC2A1 (solute carrier family 2 member 1)
- SLC2A6 (solute carrier family 2 member 6)
- SLC2A9 (solute carrier family 2 member 9)
- ACO1 (aconitase 1)
- ALX3 (ALX homeobox 3)
- APCS (amyloid P component, serum)
- BAX (BCL2 associated X, apoptosis regulator)
- BCL2 (BCL2 apoptosis regulator)
- CMKLR1 (chemerin chemokine-like receptor 1)
- ABCC2 (ATP binding cassette subfamily C member 2)
- CSH1 (chorionic somatomammotropin hormone 1)
- CSH2 (chorionic somatomammotropin hormone 2)
- EPO (erythropoietin)
- FGF2 (fibroblast growth factor 2)
- FGF13 (fibroblast growth factor 13)
- GCK (glucokinase)
- FOXA2 (forkhead box A2)
- ICAM1 (intercellular adhesion molecule 1)
- IGF1 (insulin like growth factor 1)
- LEP (leptin)
- LEPR (leptin receptor)
- SH2D1A (SH2 domain containing 1A)
- MBL2 (mannose binding lectin 2)
- MMP14 (matrix metallopeptidase 14)
- MTHFR (methylenetetrahydrofolate reductase)
- PGF (placental growth factor)
- ABCB1 (ATP binding cassette subfamily B member 1)
- PIK3CD (phosphatidylinositol-4,5-bisphosphate 3-kinase catalytic subunit delta)
- PTH (parathyroid hormone)
- RARRES2 (retinoic acid receptor responder 2)
- SLC2A4 (solute carrier family 2 member 4)
- SLC6A4 (solute carrier family 6 member 4)
- SLC9A1 (solute carrier family 9 member A1)
- CCRL2 (C-C motif chemokine receptor like 2)
- ADIPOQ (adiponectin, C1Q and collagen domain containing)
- ABCG2 (ATP binding cassette subfamily G member 2 (JR blood group))
- GDF15 (growth differentiation factor 15)
- ATP6AP2 (ATPase H+ transporting accessory protein 2)
- TXNIP (thioredoxin interacting protein)
- PPARGC1A (PPARG coactivator 1 alpha)
- SIRT1 (sirtuin 1)
- MIR129-2 (microRNA 129-2)
- MIR15A (microRNA 15a)
- MIR15B (microRNA 15b)
- DIP (interstitial pneumonitis, desquamative, familial)
